L1000 Expression Profiling
Homo sapiens, Enrichr library Data Acquisition Method Most Popular Genes

Set type: genes that appear most often in gene set libraries or data types
Resource: http://amp.pharm.mssm.edu/Enrichr

Genes (100):
- JUN (Jun proto-oncogene, AP-1 transcription factor subunit)
- ATP6V1D (ATPase H+ transporting V1 subunit D)
- BAD (BCL2 associated agonist of cell death)
- EPOR (erythropoietin receptor)
- CNOT4 (CCR4-NOT transcription complex subunit 4)
- WASHC3 (WASH complex subunit 3)
- EGFR (epidermal growth factor receptor)
- TM4SF1 (transmembrane 4 L six family member 1)
- ADCY2 (adenylate cyclase 2)
- XBP1 (X-box binding protein 1)
- AQP1 (aquaporin 1 (Colton blood group))
- ESR1 (estrogen receptor 1)
- OXCT1 (3-oxoacid CoA-transferase 1)
- RRM2 (ribonucleotide reductase regulatory subunit M2)
- EML3 (EMAP like 3)
- AASS (aminoadipate-semialdehyde synthase)
- HAVCR1 (hepatitis A virus cellular receptor 1)
- HNF4G (hepatocyte nuclear factor 4 gamma)
- IL16 (interleukin 16)
- DTNA (dystrobrevin alpha)
- PTK2B (protein tyrosine kinase 2 beta)
- CCL5 (C-C motif chemokine ligand 5)
- CBLL1 (Cbl proto-oncogene like 1)
- CDC14B (cell division cycle 14B)
- ZNF79 (zinc finger protein 79)
- CEP76 (centrosomal protein 76)
- HFE (homeostatic iron regulator)
- MELK (maternal embryonic leucine zipper kinase)
- C5 (complement C5)
- APEH (acylaminoacyl-peptide hydrolase)
- BABAM2 (BRISC and BRCA1 A complex member 2)
- AURKA (aurora kinase A)
- NAXD (NAD(P)HX dehydratase)
- SMNDC1 (survival motor neuron domain containing 1)
- CFH (complement factor H)
- CLU (clusterin)
- NR0B2 (nuclear receptor subfamily 0 group B member 2)
- SMC1A (structural maintenance of chromosomes 1A)
- TRIM13 (tripartite motif containing 13)
- CCND2 (cyclin D2)
- CALU (calumenin)
- CCL25 (C-C motif chemokine ligand 25)
- CA12 (carbonic anhydrase 12)
- EED (embryonic ectoderm development)
- ZNF586 (zinc finger protein 586)
- ASRGL1 (asparaginase and isoaspartyl peptidase 1)
- CD24 (CD24 molecule)
- DHRS2 (dehydrogenase/reductase 2)
- TOP2A (DNA topoisomerase II alpha)
- C6orf62 (chromosome 6 open reading frame 62)
- PKP3 (plakophilin 3)
- FOSL1 (FOS like 1, AP-1 transcription factor subunit)
- JMJD6 (jumonji domain containing 6, arginine demethylase and lysine hydroxylase)
- SYNGR3 (synaptogyrin 3)
- CCNA2 (cyclin A2)
- HMOX1 (heme oxygenase 1)
- NOTCH1 (notch receptor 1)
- CCDC144A (coiled-coil domain containing 144A)
- ARID5B (AT-rich interaction domain 5B)
- HEMK1 (HemK methyltransferase 1, mitochondrial release factors N(5)-glutamine)
- TBC1D1 (TBC1 domain family member 1)
- AMDHD2 (amidohydrolase domain containing 2)
- UBQLN2 (ubiquilin 2)
- DSG2 (desmoglein 2)
- CDH3 (cadherin 3)
- ATP2B1 (ATPase plasma membrane Ca2+ transporting 1)
- CDHR1 (cadherin related family member 1)
- AKR1C1 (aldo-keto reductase family 1 member C1)
- DICER1 (dicer 1, ribonuclease III)
- DAXX (death domain associated protein)
- AKR1C2 (aldo-keto reductase family 1 member C2)
- IGHM (immunoglobulin heavy constant mu)
- ARHGAP25 (Rho GTPase activating protein 25)
- SH3BP5 (SH3 domain binding protein 5)
- PRCP (prolylcarboxypeptidase)
- APOE (apolipoprotein E)
- JPT2 (Jupiter microtubule associated homolog 2)
- ADH5 (alcohol dehydrogenase 5 (class III), chi polypeptide)
- CDC25A (cell division cycle 25A)
- HSD17B11 (hydroxysteroid 17-beta dehydrogenase 11)
- ATXN7L1 (ataxin 7 like 1)
- CAPN10 (calpain 10)
- ERLIN1 (ER lipid raft associated 1)
- CPD (carboxypeptidase D)
- ZNF821 (zinc finger protein 821)
- C11orf71 (chromosome 11 open reading frame 71)
- HSP90B1 (heat shock protein 90 beta family member 1)
- EI24 (EI24 autophagy associated transmembrane protein)
- C2CD5 (C2 calcium dependent domain containing 5)
- CDC20 (cell division cycle 20)
- CDK1 (cyclin dependent kinase 1)
- PHGDH (phosphoglycerate dehydrogenase)
- PLS1 (plastin 1)
- ARHGAP28 (Rho GTPase activating protein 28)
- PTMA (prothymosin alpha)
- NR0B1 (nuclear receptor subfamily 0 group B member 1)
- STAT5B (signal transducer and activator of transcription 5B)
- HLA-DRA (major histocompatibility complex, class II, DR alpha)
- HUS1 (HUS1 checkpoint clamp component)
- HSPH1 (heat shock protein family H (Hsp110) member 1)
